Linker histone H1/H5, domain H15
Homo sapiens, Harmonizome dataset InterPro Predicted Protein Domain Annotations

Link: https://www.ebi.ac.uk/interpro/entry/IPR005818
Set type: protein domain
Association: protein-protein domain associations by sequence similarity to domain signatures
Measurement: association by computational motif search

Genes (13):
- H1-0 (H1.0 linker histone)
- H1-1 (H1.1 linker histone, cluster member)
- H1-10 (H1.10 linker histone)
- H1-2 (H1.2 linker histone, cluster member)
- H1-3 (H1.3 linker histone, cluster member)
- H1-4 (H1.4 linker histone, cluster member)
- H1-5 (H1.5 linker histone, cluster member)
- H1-6 (H1.6 linker histone, cluster member)
- H1-8 (H1.8 linker histone)
- HP1BP3 (heterochromatin protein 1 binding protein 3)
- KAT6A (lysine acetyltransferase 6A)
- KAT6B (lysine acetyltransferase 6B)
- SHPRH (SNF2 histone linker PHD RING helicase)
